GO term: 2'-deoxyribonucleotide biosynthetic process
Species: Danio rerio
Database: Gene Ontology annotations
Description: The chemical reactions and pathways resulting in the formation of a 2'-deoxyribonucleotide, a compound consisting of 2'-deoxyribonucleoside (a base linked to a 2'-deoxyribose sugar) esterified with a phosphate group at either the 3' or 5'-hydroxyl group of the sugar.
Identifier: GO:0009265
Synonyms: 2'-deoxyribonucleotide anabolism; 2'-deoxyribonucleotide biosynthesis; 2'-deoxyribonucleotide formation; 2'-deoxyribonucleotide synthesis
Parent terms: is a nucleotide biosynthetic process; is a 2'-deoxyribonucleotide metabolic process; is a deoxyribose phosphate biosynthetic process
Child terms with annotated genes: purine deoxyribonucleotide biosynthetic process (3); deoxyribonucleoside triphosphate biosynthetic process (4); pyrimidine deoxyribonucleotide biosynthetic process (4)
Aspect: biological process
Evidence codes: IEA electronic annotation

Genes annotated directly (1):
- rrm1 (ribonucleotide reductase M1 polypeptide): involved in, IEA

Further genes annotated to more specific terms (7):
dguok nme3 cdadc1 dck tk2 dtymk cmpk2
